# BCKDK (branched chain keto acid dehydrogenase kinase)

Organism: Homo sapiens
Source: KEA3, prePPI library
Content: binding partners predicted by PrePPI

Interacting proteins (108):
- HSPA4 (heat shock protein family A (Hsp70) member 4)
- BCAT1 (branched chain amino acid transaminase 1)
- DPH5 (diphthamide biosynthesis 5)
- ELAVL1 (ELAV like RNA binding protein 1)
- VARS1 (valyl-tRNA synthetase 1)
- CDK5 (cyclin dependent kinase 5)
- SMARCA4 (SWI/SNF related BAF chromatin remodeling complex subunit ATPase 4)
- ALDH6A1 (aldehyde dehydrogenase 6 family member A1)
- LYN (LYN proto-oncogene, Src family tyrosine kinase)
- YWHAG (tyrosine 3-monooxygenase/tryptophan 5-monooxygenase activation protein gamma)
- STAT5B (signal transducer and activator of transcription 5B)
- CDK2 (cyclin dependent kinase 2)
- PDK1 (pyruvate dehydrogenase kinase 1)
- TRAF4 (TNF receptor associated factor 4)
- JAK2 (Janus kinase 2)
- PRKACA (protein kinase cAMP-activated catalytic subunit alpha)
- PHKG2 (phosphorylase kinase catalytic subunit gamma 2)
- SHC1 (SHC adaptor protein 1)
- FES (FES proto-oncogene, tyrosine kinase)
- STUB1 (STIP1 homology and U-box containing protein 1)
- PPP2R1A (protein phosphatase 2 scaffold subunit Aalpha)
- TRIM28 (tripartite motif containing 28)
- PKN1 (protein kinase N1)
- YWHAQ (tyrosine 3-monooxygenase/tryptophan 5-monooxygenase activation protein theta)
- ESR1 (estrogen receptor 1)
- ILK (integrin linked kinase)
- PPP1CA (protein phosphatase 1 catalytic subunit alpha)
- HGS (hepatocyte growth factor-regulated tyrosine kinase substrate)
- APP (amyloid beta precursor protein)
- ISLR (immunoglobulin superfamily containing leucine rich repeat)
- GRK2 (G protein-coupled receptor kinase 2)
- MIF (macrophage migration inhibitory factor)
- COMT (catechol-O-methyltransferase)
- OBI1 (ORC ubiquitin ligase 1)
- NDUFA10 (NADH:ubiquinone oxidoreductase subunit A10)
- TERF2 (telomeric repeat binding factor 2)
- AUH (AU RNA binding methylglutaconyl-CoA hydratase)
- ABL1 (ABL proto-oncogene 1, non-receptor tyrosine kinase)
- GHR (growth hormone receptor)
- BCKDHA (branched chain keto acid dehydrogenase E1 subunit alpha)
- TRIB3 (tribbles pseudokinase 3)
- RTCA (RNA 3'-terminal phosphate cyclase)
- BCAT2 (branched chain amino acid transaminase 2)
- CAB39 (calcium binding protein 39)
- ACOX3 (acyl-CoA oxidase 3, pristanoyl)
- MCCC1 (methylcrotonyl-CoA carboxylase subunit 1)
- VKORC1 (vitamin K epoxide reductase complex subunit 1)
- ENO1 (enolase 1)
- CLN3 (CLN3 lysosomal/endosomal transmembrane protein, battenin)
- NDUFA9 (NADH:ubiquinone oxidoreductase subunit A9)
- PPARA (peroxisome proliferator activated receptor alpha)
- CDK4 (cyclin dependent kinase 4)
- PDK4 (pyruvate dehydrogenase kinase 4)
- ASL (argininosuccinate lyase)
- AKT1 (AKT serine/threonine kinase 1)
- EPS8 (EGFR pathway substrate 8, signaling adaptor)
- LSM8 (LSM8 homolog, U6 small nuclear RNA associated)
- BAG3 (BAG cochaperone 3)
- BCKDHB (branched chain keto acid dehydrogenase E1 subunit beta)
- WDTC1 (WD and tetratricopeptide repeats 1)
- RARA (retinoic acid receptor alpha)
- FYN (FYN proto-oncogene, Src family tyrosine kinase)
- BRCA1 (BRCA1 DNA repair associated)
- SRC (SRC proto-oncogene, non-receptor tyrosine kinase)
- METTL21C (methyltransferase 21C, AARS1 lysine)
- GOT2 (glutamic-oxaloacetic transaminase 2)
- HSP90AB1 (heat shock protein 90 alpha family class B member 1)
- HIBCH (3-hydroxyisobutyryl-CoA hydrolase)
- HSPA5 (heat shock protein family A (Hsp70) member 5)
- NR1H2 (nuclear receptor subfamily 1 group H member 2)
- NR3C1 (nuclear receptor subfamily 3 group C member 1)
- NR1H3 (nuclear receptor subfamily 1 group H member 3)
- YWHAH (tyrosine 3-monooxygenase/tryptophan 5-monooxygenase activation protein eta)
- PPARD (peroxisome proliferator activated receptor delta)
- YWHAB (tyrosine 3-monooxygenase/tryptophan 5-monooxygenase activation protein beta)
- GSK3B (glycogen synthase kinase 3 beta)
- SUMO2 (small ubiquitin like modifier 2)
- B3GAT3 (beta-1,3-glucuronyltransferase 3)
- PEMT (phosphatidylethanolamine N-methyltransferase)
- GRB2 (growth factor receptor bound protein 2)
- DPH3 (diphthamide biosynthesis 3)
- STK25 (serine/threonine kinase 25)
- PDK2 (pyruvate dehydrogenase kinase 2)
- SNX17 (sorting nexin 17)
- CSNK2A1 (casein kinase 2 alpha 1)
- NR5A2 (nuclear receptor subfamily 5 group A member 2)
- STAT3 (signal transducer and activator of transcription 3)
- ARAF (A-Raf proto-oncogene, serine/threonine kinase)
- CETN3 (centrin 3)
- YWHAE (tyrosine 3-monooxygenase/tryptophan 5-monooxygenase activation protein epsilon)
- PAH (phenylalanine hydroxylase)
- CAB39L (calcium binding protein 39 like)
- SUMO1 (small ubiquitin like modifier 1)
- STAT5A (signal transducer and activator of transcription 5A)
- MCCC2 (methylcrotonyl-CoA carboxylase subunit 2)
- UQCRC1 (ubiquinol-cytochrome c reductase core protein 1)
- HIBADH (3-hydroxyisobutyrate dehydrogenase)
- IBA57 (iron-sulfur cluster assembly factor IBA57)
- PDK3 (pyruvate dehydrogenase kinase 3)
- YWHAZ (tyrosine 3-monooxygenase/tryptophan 5-monooxygenase activation protein zeta)
- CSK (C-terminal Src kinase)
- TSLIG3B (tRNA splicing ligase complex subunit 3B)
- GAPDH (glyceraldehyde-3-phosphate dehydrogenase)
- FKBP8 (FKBP prolyl isomerase 8)
- IVD (isovaleryl-CoA dehydrogenase)
- PKM (pyruvate kinase M1/2)
- CETN2 (centrin 2)
- DLAT (dihydrolipoamide S-acetyltransferase)
